Organism: Rattus norvegicus
Source: miEAA, GO Annotations indirect mature

microRNAs (2):
- rno-miR-34a-3p
- rno-miR-29b-3p

microRNA set: platelet-derived growth factor binding (GO:0048407)
